# CTD-2330J20.2

Organism: Homo sapiens
Source: miEAA, NPInter mature

microRNAs (1):
hsa-miR-106a-3p
